# Chronic Experimental Pancreatitis

Organism: Rattus norvegicus
Source: Rat Genome Database disease ontology annotations
Evidence codes: IDA direct assay; IEP expression pattern; ISO sequence orthology

Prolonged inflammation of the pancreas induced experimentally in laboratory animals.

Genes annotated directly (8):
- Cbs (cystathionine beta synthase): IEP PMID:27778022
- Gli1 (GLI family zinc finger 1): IEP PMID:24782623
- Il1b (interleukin 1 beta): ISO PMID:22173919
- Nqo1 (NAD(P)H quinone dehydrogenase 1): treatment, IEP PMID:22359633
- Ptch1 (patched 1): IEP PMID:24782623
- Smo (smoothened, frizzled class receptor): IEP PMID:24782623
- Spink1 (serine peptidase inhibitor, Kazal type 1): IEP PMID:12123090 | treatment, IDA PMID:19904222; IDA PMID:22173919
- Tgfb1 (transforming growth factor, beta 1): IEP PMID:26645248

Identifier: DOID:9005729
Parent terms: is a chronic pancreatitis; is a Experimental Pancreatitis
